GO term: Ras palmitoyltransferase activity
Species: Homo sapiens
Database: Gene Ontology annotations
Description: Catalysis of the reaction: palmitoyl-CoA + protein-cysteine = S-palmitoyl protein + CoA, specific for Ras proteins.
Identifier: GO:0043849
Synonyms: Ras protein acyltransferase activity
Parent terms: is a protein-cysteine S-palmitoyltransferase activity
Aspect: molecular function
Evidence codes: IDA direct assay

Genes annotated directly (1):
- ZDHHC9 (zDHHC palmitoyltransferase 9): enables, IDA (has input HRAS; has input NRAS; has input ZDHHC9) PMID:16000296
